dermatitis
Mus musculus, Alliance of Genome Resources disease annotations

A skin disease characterized by itchy, erythematous, vesicular, weeping and crusting patches of skin.

Identifier: DOID:2723
Synonyms: dermatitides; inflammatory skin disease; skin inflammation
Parent terms: is a skin disease; is a Inflammation
Child terms with annotated genes: acrodermatitis (2); contact dermatitis (122); photosensitivity disease (22); pyoderma (3); pustulosis of palm and sole (2); bullous skin disease (76); seborrheic dermatitis (2); Drug Eruptions (28); Exfoliative Dermatitis (16); Neonatal Inflammatory Skin and Bowel Disease (2)
Evidence codes: IEA electronic annotation

Associated genes (25):
- Adrb2 (adrenergic receptor, beta 2): implicated via orthology, IEA based on ADRB2 (Hsa)
- Col1a1 (collagen, type I, alpha 1): marker via orthology, IEA based on COL1A1 (Hsa)
- Fgf2 (fibroblast growth factor 2): implicated via orthology, IEA based on FGF2 (Hsa)
- H2-D1 (histocompatibility 2, D region locus 1): implicated via orthology, IEA based on HLA-B (Hsa)
- H2-K1 (histocompatibility 2, K1, K region): implicated via orthology, IEA based on HLA-B (Hsa)
- H2-L (histocompatibility 2, D region locus L): implicated via orthology, IEA based on HLA-B (Hsa)
- H2-M10.1 (histocompatibility 2, M region locus 10.1): implicated via orthology, IEA based on HLA-B (Hsa)
- H2-M10.2 (histocompatibility 2, M region locus 10.2): implicated via orthology, IEA based on HLA-B (Hsa)
- H2-M10.4 (histocompatibility 2, M region locus 10.4): implicated via orthology, IEA based on HLA-B (Hsa)
- H2-M2 (histocompatibility 2, M region locus 2): implicated via orthology, IEA based on HLA-B (Hsa)
- H2-M3 (histocompatibility 2, M region locus 3): implicated via orthology, IEA based on HLA-B (Hsa)
- H2-Q1 (histocompatibility 2, Q region locus 1): implicated via orthology, IEA based on HLA-B (Hsa)
- H2-Q10 (histocompatibility 2, Q region locus 10): implicated via orthology, IEA based on HLA-B (Hsa)
- H2-Q2 (histocompatibility 2, Q region locus 2): implicated via orthology, IEA based on HLA-B (Hsa)
- H2-Q4 (histocompatibility 2, Q region locus 4): implicated via orthology, IEA based on HLA-B (Hsa)
- H2-Q6 (histocompatibility 2, Q region locus 6): implicated via orthology, IEA based on HLA-B (Hsa)
- H2-Q7 (histocompatibility 2, Q region locus 7): implicated via orthology, IEA based on HLA-B (Hsa)
- H2-Q8 (histocompatibility 2, Q region locus 8): implicated via orthology, IEA based on HLA-B (Hsa)
- H2-T23 (histocompatibility 2, T region locus 23): implicated via orthology, IEA based on HLA-B (Hsa)
- Hcn2 (hyperpolarization-activated, cyclic nucleotide-gated K+ 2): marker via orthology, IEA based on Hcn2 (Rno)
- Ikbkb (inhibitor of kappaB kinase beta): implicated via orthology, IEA based on IKBKB (Hsa)
- Il13 (interleukin 13): implicated via orthology, IEA based on IL13 (Hsa)
- Tnf (tumor necrosis factor): implicated via orthology, IEA based on TNF (Hsa)
- Trpv3 (transient receptor potential cation channel, subfamily V, member 3): implicated via orthology, IEA based on Trpv3 (Rno)
- Zfp750 (zinc finger protein 750): implicated via orthology, IEA based on ZNF750 (Hsa)

Further genes annotated to more specific terms (201):
Adam17, Anxa1, Apoc1, Apoe, Atp2b1, Atp2b2, Atp2b3, Atp2b4, Atp2c1, Atp2c2, Bdnf, Brd2, C3, Casp1, Casp8, Cast, Cat, Ccl20, Ccl26, Ccl27a, Ccl27al, Ccl27b, Ccr1, Ccr1l1, Ccr2,
Ccr3, Ccr5, Cd151, Cd36, Cd40, Cd40lg, Cd46, Cd80, Cd8a, Cdsn, Cfb, Cldn1, Cldn23, Clu, Cma1, Col17a1, Col6a5, Col7a1, Csta1, Csta2, Csta3, Cstdc3, Cstdc4, Cstdc5, Cstdc6,
Ctla4, Ctse, Cx3cl1, Cx3cr1, Ddb1, Ddb2, Dock8, Dsg3, Dsp, Dst, Ear1, Ear10, Ear14, Ear2, Ear3, Ear4, Ear6, Egfr, Eln, Ercc1, Ercc2, Ercc3, Ercc4, Ercc5, Ercc6,
Ercc8, Exph5, F2, Fcgr2b, Fcgr3, Fermt1, Fermt2, Fermt3, Flg, Flg2, Flt1, Grip1, Gstm1, Gstm2, Gstm3, Gstm6, Gstp1, Gstp2, Gstp3, Gstt1, Gtf2h5, H2-Aa, H2-Ab1, H2-Eb1, H2-Eb2,
Havcr1, Havcr2, Hnmt, Hr, Icam1, Ifng, Ifngr1, Igfbp3, Il13ra1, Il13ra2, Il17a, Il17f, Il18, Il18bp, Il1rn, Il2, Il21r, Il25, Il4, Il4ra, Il5, Itga3, Itga6, Itgb4, Kdr,
Klhl24, Klk7, Krt14, Krt5, Lama3, Lamb3, Lamc2, Lta, Mbl2, Mmp1a, Mmp1b, Mmp2, Mmp3, Mmp9, Ms4a2, Nat1, Nat2, Nat3, Nfkbia, Nfkbiz, Ngf, Ngfr, Noa, Nod1, Npsr1,
Nr1i2, Ntrk1, Odc1, Pcdh1, Phf11, Phf11a, Phf11b, Phf11c, Phf11d, Plau, Plec, Polh, Pstpip1, Relb, Rnase2a, Rnase2b, Selp, Serpinb8, Sharpin, Shoc2, Slc39a4, Spink5, Stat4, Stat6, Stfa1,
Stfa2, Stfa2l1, Stfa3, Tap2, Terf2, Tgfb1, Tgm5, Timd2, Timd4, Timd5, Timd6, Tlr2, Tlr4, Tlr7, Tlr8, Tmem79, Tnfaip6, Traf3ip2, Tslp, Uvssa, Vdr, Vegfa, Wasl, Xpa, Xpc,
Xrcc1
